# Organic cation anion zwitterion transport

Organism: Rattus norvegicus
Source: Reactome, Enrichment Map gene sets
Note: members projected from human orthologs

Genes (13):
- Runx1 (RUNX family transcription factor 1)
- Slc22a1 (solute carrier family 22 member 1)
- Slc22a12 (solute carrier family 22 member 12)
- Slc22a15 (solute carrier family 22, member 15)
- Slc22a16 (solute carrier family 22 member 16)
- Slc22a18 (solute carrier family 22, member 18)
- Slc22a2 (solute carrier family 22 member 2)
- Slc22a3 (solute carrier family 22 member 3)
- Slc22a4 (solute carrier family 22 member 4)
- Slc22a5 (solute carrier family 22 member 5)
- Slc22a6 (solute carrier family 22 member 6)
- Slc22a7 (solute carrier family 22 member 7)
- Slc22a8 (solute carrier family 22 member 8)

Identifier: R-RNO-549132.1
